Organism: Homo sapiens
Source: miEAA, miRBase Seed family mature

microRNAs (1):
hsa-miR-191-5p

microRNA set: AACGGAA
